Set: KURAMOCHI
Species: Homo sapiens
Database: Harmonizome dataset Sanger Dependency Map Cancer Cell Line Proteomics
Link: https://cellmodelpassports.sanger.ac.uk/passports/SIDM00554
Set type: cell line
Association: gene-cell line associations by differential expression of genes across cell lines
Measurement: protein expression by mass spectrometry

Higher abundance (97):
AAAS, ACADVL, ACOT8, ADGB, AGK, ALG11, ALMS1, ALPG, ATAD3A, B3GAT3, BCAM, BTN2A1, CCNY, CD47, CDH6, CHCHD3, CLPTM1, COG8, COX7A2L, CYC1, DERL1, DHX9, DNAJC11, DPYD, DYNC2H1,
EBNA1BP2, FAM162A, GGA2, GNAI3, GRAMD1A, HP1BP3, HS1BP3, IMMT, ITM2C, KIF20B, KLRG2, KRAS, KRT1, KRT9, MFGE8, MFN2, MOGS, MTCH1, MTR, MTX1, MTX2, MYBBP1A, NPM1, NR2C2, NUP155,
OPA3, PARD6B, PDCD2, PDHA1, PDHB, PHKA2, PPP3CA, RAB13, RBM12B, RCC1, RPF2, RRS1, SAMM50, SCFD1, SEC11A, SEC61G, SLC25A10, SLC25A11, SLC25A12, SLC25A13, SLC25A24, SLC4A2, SLC52A2, SPCS3, SRCIN1,
SSBP1, SSR1, STARD9, SYAP1, TFRC, THEM6, TIMM50, TM7SF3, TMEM11, TOMM22, TOMM40, TOMM5, TOMM6, UQCR10, UQCR11, UQCRB, UQCRQ, VDAC1, VDAC2, WAPL, WLS, ZNF326

Lower abundance (100):
- PSMD9 (proteasome 26S subunit, non-ATPase 9)
- LOC102724603 (uncharacterized LOC102724603)
- PFDN1 (prefoldin subunit 1)
- PDAP1 (PDGFA associated protein 1)
- VPS4A (vacuolar protein sorting 4 homolog A)
- COASY (Coenzyme A synthase)
- NLRP1 (NLR family pyrin domain containing 1)
- MCTS1 (MCTS1 re-initiation and release factor)
- PTPRK (protein tyrosine phosphatase receptor type K)
- RCOR1 (REST corepressor 1)
- LSM8 (LSM8 homolog, U6 small nuclear RNA associated)
- LSM12 (LSM12 homolog)
- SF3A3 (splicing factor 3a subunit 3)
- GSK3B (glycogen synthase kinase 3 beta)
- TAF15 (TATA-box binding protein associated factor 15)
- ARFIP1 (ARF interacting protein 1)
- GPKOW (G-patch domain and KOW motifs)
- CNPY2 (canopy FGF signaling regulator 2)
- RELA (RELA proto-oncogene, NF-kB subunit)
- TWF2 (twinfilin actin binding protein 2)
- MAPK14 (mitogen-activated protein kinase 14)
- GPS1 (G protein pathway suppressor 1)
- PPM1G (protein phosphatase, Mg2+/Mn2+ dependent 1G)
- VBP1 (VHL binding protein 1)
- RTTN (rotatin)
- KEAP1 (kelch like ECH associated protein 1)
- PIH1D1 (PIH1 domain containing 1)
- UMPS (uridine monophosphate synthetase)
- SYN1 (synapsin I)
- PFDN6 (prefoldin subunit 6)
- COPS2 (COP9 signalosome subunit 2)
- EIF5 (eukaryotic translation initiation factor 5)
- RNF213 (ring finger protein 213)
- PATL1 (PAT1 homolog 1, processing body mRNA decay factor)
- PSMD13 (proteasome 26S subunit, non-ATPase 13)
- TRAPPC3 (trafficking protein particle complex subunit 3)
- NEMF (nuclear export mediator factor)
- EIF3F (eukaryotic translation initiation factor 3 subunit F)
- UBL4A (ubiquitin like 4A)
- VPS26A (VPS26 retromer complex component A)
- CLASP2 (cytoplasmic linker associated protein 2)
- RAD23B (RAD23 nucleotide excision repair protein B)
- LSM3 (LSM3 homolog, U6 small nuclear RNA and mRNA degradation associated)
- IRF2BP1 (interferon regulatory factor 2 binding protein 1)
- SF3A1 (splicing factor 3a subunit 1)
- YRDC (yrdC N6-threonylcarbamoyltransferase domain containing)
- EIF2B3 (eukaryotic translation initiation factor 2B subunit gamma)
- COG5 (component of oligomeric golgi complex 5)
- ALKBH5 (alkB homolog 5, RNA demethylase)
- KCTD1 (potassium channel tetramerization domain containing 1)
- NAE1 (NEDD8 activating enzyme E1 subunit 1)
- UBE2K (ubiquitin conjugating enzyme E2 K)
- PPP1R8 (protein phosphatase 1 regulatory subunit 8)
- ATP6V1B2 (ATPase H+ transporting V1 subunit B2)
- FERMT1 (FERM domain containing kindlin 1)
- PACS1 (phosphofurin acidic cluster sorting protein 1)
- EIF3I (eukaryotic translation initiation factor 3 subunit I)
- PSMD11 (proteasome 26S subunit, non-ATPase 11)
- MED18 (mediator complex subunit 18)
- PRDM15 (PR/SET domain 15)
- MUC3A (mucin 3A, cell surface associated)
- CAST (calpastatin)
- NELFE (negative elongation factor complex member E)
- GYS1 (glycogen synthase 1)
- SRI (sorcin)
- LSM2 (LSM2 homolog, U6 small nuclear RNA and mRNA degradation associated)
- PSMA5 (proteasome 20S subunit alpha 5)
- NUDCD1 (NudC domain containing 1)
- PSMD6 (proteasome 26S subunit, non-ATPase 6)
- USP14 (ubiquitin specific peptidase 14)
- MCFD2 (multiple coagulation factor deficiency 2, ER cargo receptor complex subunit)
- RAB3GAP1 (RAB3 GTPase activating protein catalytic subunit 1)
- ACTR6 (actin related protein 6)
- PSMA4 (proteasome 20S subunit alpha 4)
- USP24 (ubiquitin specific peptidase 24)
- PSMA1 (proteasome 20S subunit alpha 1)
- PSPH (phosphoserine phosphatase)
- EIF4H (eukaryotic translation initiation factor 4H)
- ATP6V0A2 (ATPase H+ transporting V0 subunit a2)
- GOLGA3 (golgin A3)
- DCK (deoxycytidine kinase)
- MAP1S (microtubule associated protein 1S)
- PBDC1 (polysaccharide biosynthesis domain containing 1)
- BRCA2 (BRCA2 DNA repair associated)
- PSMC6 (proteasome 26S subunit, ATPase 6)
- PSMB1 (proteasome 20S subunit beta 1)
- TTLL12 (tubulin tyrosine ligase like 12)
- STK4 (serine/threonine kinase 4)
- COPS7A (COP9 signalosome subunit 7A)
- GNPNAT1 (glucosamine-phosphate N-acetyltransferase 1)
- INTS4 (integrator complex subunit 4)
- OGFR (opioid growth factor receptor)
- CCAR2 (cell cycle and apoptosis regulator 2)
- SNRPB2 (small nuclear ribonucleoprotein polypeptide B2)
- DDX20 (DEAD-box helicase 20)
- DCTN4 (dynactin subunit 4)
- HCN2 (hyperpolarization activated cyclic nucleotide gated potassium and sodium channel 2)
- RABL6 (RAB, member RAS oncogene family like 6)
- LSM1 (LSM1 homolog, mRNA degradation associated)
- EIF3M (eukaryotic translation initiation factor 3 subunit M)
